Disease: Ganglioneuromatosis
Species: Homo sapiens
Database: DisGeNET, all sources
UMLS: C0334595
Class: Neoplastic Process

Score below 0.1, mostly text-mined (12):
- RET (ret proto-oncogene)
- AKT1 (AKT serine/threonine kinase 1)
- CALCA (calcitonin related polypeptide alpha)
- CEACAM5 (CEA cell adhesion molecule 5)
- CEACAM3 (CEA cell adhesion molecule 3)
- CEACAM7 (CEA cell adhesion molecule 7)
- PIK3CA (phosphatidylinositol-4,5-bisphosphate 3-kinase catalytic subunit alpha)
- PIK3CB (phosphatidylinositol-4,5-bisphosphate 3-kinase catalytic subunit beta)
- PIK3CD (phosphatidylinositol-4,5-bisphosphate 3-kinase catalytic subunit delta)
- PIK3CG (phosphatidylinositol-4,5-bisphosphate 3-kinase catalytic subunit gamma)
- PSG2 (pregnancy specific beta-1-glycoprotein 2)
- PTEN (phosphatase and tensin homolog)
